Organism: Schizosaccharomyces pombe
Source: Gene Ontology annotations
Aspect: biological process
Evidence codes: IGI genetic interaction; IMP mutant phenotype

Genes annotated directly (1):
- cid1 (terminal uridylyltransferase Cid1): involved in, IMP PMID:19430462; IGI with lsm1 PMID:39333464

GO term: polyuridylation-dependent decapping of nuclear-transcribed mRNA
Cleavage of the 5'-cap of a nuclear-transcribed mRNA that has been modified by the enzymatic addition of a sequence of uridylyl residues (polyuridylation) at the 3' end.
Identifier: GO:0036450
Parent terms: is a deadenylation-independent decapping of nuclear-transcribed mRNA; part of polyuridylation-dependent mRNA catabolic process
